# syndromic X-linked intellectual disability Shashi type

Organism: Xenopus laevis
Source: Alliance of Genome Resources disease annotations
Evidence codes: IEA electronic annotation

A syndromic X-linked intellectual disability characterized by moderate intellectual deficit, obesity, macroorchidism and a characteristic facies that has material basis in mutation in the RBMX gene on chromosome Xq26.

Associated genes (2):
- rbmx.S (RNA binding motif protein X-linked S homeolog): implicated via orthology, IEA based on RBMX (Hsa)
- rbmx.L (RNA binding motif protein X-linked L homeolog): implicated via orthology, IEA based on RBMX (Hsa)

Identifier: DOID:0060826
Synonyms: MRXS11; MRXSSH; orofaciodigital syndrome, Shashi type; Shashi type of X-linked syndromic intellectual developmental disorder; Shashi X-linked mental retardation syndrome; SMRXS
Parent terms: is a syndromic X-linked intellectual disability
